Organism: Danio rerio
Source: Gene Ontology annotations
Aspect: molecular function
Evidence codes: ISS sequence or structural similarity

Genes annotated directly (1):
- slc38a9 (solute carrier family 38 member 9): enables, ISS

GO term: sterol sensor activity
Binding to and responding, e.g. by conformational change, to changes in the cellular level of a sterol.
Identifier: GO:0032935
Synonyms: sterol sensing activity
Parent terms: is a lipid sensor activity
